Organism: Homo sapiens
Source: Comparative Toxicogenomics Database

Marker or mechanism genes (35):
- ADH1A (alcohol dehydrogenase 1A (class I), alpha polypeptide): PMID 35172013
- ADH1B (alcohol dehydrogenase 1B (class I), beta polypeptide): PMID 35172013
- ALB (albumin): PMID 16750869, 18609519
- ANGPT2 (angiopoietin 2): PMID 41092397
- ANP32A (acidic nuclear phosphoprotein 32 family member A): PMID 35172013
- APOC2 (apolipoprotein C2): PMID 35172013
- ASS1 (argininosuccinate synthase 1): PMID 35172013
- ATP7B (ATPase copper transporting beta): PMID 25134866
- CD74 (CD74 molecule): PMID 16799971
- CSF3 (colony stimulating factor 3): PMID 21550386
- F7 (coagulation factor VII): PMID 35172013
- FABP1 (fatty acid binding protein 1): PMID 35172013
- FAS (Fas cell surface death receptor): PMID 12828076
- FASLG (Fas ligand): PMID 19505222
- FBP1 (fructose-bisphosphatase 1): PMID 35172013
- FBP2 (fructose-bisphosphatase 2): PMID 35172013
- FST (follistatin): PMID 12560755
- GC (GC vitamin D binding protein): PMID 17852808, 8666322
- GPNMB (glycoprotein nmb): PMID 15763343
- H4C1 (H4 clustered histone 1): PMID 35172013
- IDH1 (isocitrate dehydrogenase (NADP(+)) 1): PMID 35172013
- INHBA (inhibin subunit beta A): PMID 12560755
- INS (insulin): PMID 12639207
- KRT18 (keratin 18): PMID 20538000
- KRT8 (keratin 8): PMID 20538000
- LDHA (lactate dehydrogenase A): PMID 35172013
- MAPK8 (mitogen-activated protein kinase 8): PMID 17185352
- MDH1 (malate dehydrogenase 1): PMID 35172013
- PANX1 (pannexin 1): PMID 29246445
- PSMD11 (proteasome 26S subunit, non-ATPase 11): PMID 35172013
- QDPR (quinoid dihydropteridine reductase): PMID 35172013
- RIDA (reactive intermediate imine deaminase A): PMID 35172013
- SCO1 (synthesis of cytochrome C oxidase 1): PMID 20864674
- SERPINC1 (serpin family C member 1): PMID 4089794
- TNF (tumor necrosis factor): PMID 19505222

Therapeutic target genes (6):
- ALB (albumin): PMID 16750869, 18609519
- CAST (calpastatin): PMID 16871587
- GFER (growth factor, augmenter of liver regeneration): PMID 15968720
- HGF (hepatocyte growth factor): PMID 12479984
- IL1RN (interleukin 1 receptor antagonist): PMID 20644519
- POMC (proopiomelanocortin): PMID 15313186

Disease: Liver Failure, Acute
Identifier: MESH:D017114
